Ametryn
Homo sapiens, DSigDB

Evidence: PubChem bioassay activity

Targets (1):
- NR1I2 (nuclear receptor subfamily 1 group I member 2): Potency 35.4813 uM
